USF2 (upstream transcription factor 2, c-fos interacting)
Homo sapiens, ChEA3 tissue library, retina

Content: genes co-expressed with the factor in samples of this tissue

Co-expressed genes (300):
GET3, SNU13, RNF167, SGTA, SLC25A11, ASMTL, WDR83OS, CDIPT, LCMT1, STX5, PTOV1, CHMP2A, C19orf53, SLC25A6, TMEM219, IDH3G, NDUFA13, MPND, TXN2, PPP2R1A, RNF40, ATP6AP1, ACOT8, COX6B1, FIZ1,
SUPT5H, COA3, DNAL4, ZNF768, ESS2, NDUFB11, TRIR, ATP6V1F, MLST8, MAPK3, RANBP3, VPS25, UBA52, UQCR10, XAB2, TAB1, NRSN2, SLC6A8, PSMF1, GPR108, RPL18, SAMM50, RALY, MIEN1, NDUFA7,
PEF1, ELOB, RAB11B, ZNF574, MLLT1, NDUFA8, SLC35H1, YIPF3, RUSF1, SGSM3, SOD1, COX4I1, COPE, TFPT, UBL7, PDK2, ATP5PO, CLPTM1, NDUFA11, ZNF428, ATP5MG, THAP7, VEGFB, EIF3K, ZNF358,
FKBP8, TECR, DGCR6L, BCAP31, SMARCB1, ACO2, GPR137, MRPL34, DEDD2, MRPL40, CCDC22, ZFYVE19, TRMT112, PSENEN, PCIF1, ZNF784, FIS1, MPP2, WBP1, ARFIP2, SMIM26, NDUFB7, TRAPPC6A, KLHL22, RBM10,
TMEM11, BTBD2, DCTN3, NECAB3, EPS15L1, MED16, BSG, RNASEK, PRDX2, TBC1D17, MRPL28, CDPF1, SF3B5, MPV17L2, RFXANK, RANGRF, GOT2, NSMCE1, TMEM9, RHBDD2, TIMM17B, ZBTB45, CCDC97, DDX41, RPS5,
UQCRFS1, SAMD10, PRDX5, PEMT, TMEM94, TMUB2, UBL5, SRP14, DYRK1B, DDX49, GARIN5A, SUMO3, OTUB1, SNX12, NPRL3, TEX264, SUGP1, ERG28, RPS15, CAMSAP3, PPP1R11, SPHK2, MYG1, GTF2F1, NDUFA1,
PEPD, RPS16, ECSIT, CA11, PSMD8, TCEA2, FLOT2, PSMC4, LMF1, PRAF2, B3GAT3, MPDU1, HSPBP1, SELENOW, ZNF319, GSK3A, SCAMP3, NDUFA3, TMEM120A, KEAP1, MICOS13, AC012314.1, AC012314.2, AC012314.3, AC012314.4,
AC012314.5, AC012314.6, NAPA, ALDOA, RPL36, EDF1, FBXW9, GPS1, TMEM222, PIP5K1C, PNKD, HEXIM2, PSMB5, UBXN6, DGAT1, ARL8A, LAMTOR4, GHDC, NR1H2, CIC, UCK1, TMEM143, LENG1, PDZD11, TOMM7,
TMEM141, FARSA, PFKL, VPS28, THTPA, DEAF1, SOX15, NUDT16L1, METRNL, DEXI, TMEM256, TBC1D10B, PPP6R2, EMC7, TBC1D22A, GORASP1, SIRT2, SCYL1, GEMIN7, LAGE3, RHBDD3, RNF181, WDR83, NDUFA6, TCF25,
POLR2I, ALG12, PQBP1, TMEM147, PSMB1, UBN1, ATP6V0D1, PKIG, TMEM230, ZNF446, FLYWCH1, LRRC75B, SLC35A4, ALKBH7, ZNF653, PGAP3, WDR24, SLC25A23, TMEM205, VPS16, NOP53, IP6K1, SNTA1, TMEM208, DYNLRB1,
ZNF524, RABGGTA, GRAMD1A, TRAPPC2L, COX7B, ERCC1, RAD23A, THRA, CES2, HIGD2A, SCAND1, BAIAP2L2, TOM1, MRPL54, LAMTOR1, EIF3G, SNX17, MARK4, MEPCE, UQCR11, AAR2, AIP, RNF113A, DDRGK1, ATP5F1E,
SSR4, RBX1, PARK7, SAP30BP, PSMB6, HSD17B14, LYPLA2, NUBP1, NDUFB10, CC2D1A, HDAC11, HACL2, AKR7A2, JMJD8, ECH1, NAA38, TUBB4A, COX6A1, R3HDM4, NKIRAS2, EOLA1, MUL1, IPO13, TTC38, CCDC106
